Organism: Drosophila melanogaster
Source: Gene Ontology annotations
Aspect: biological process
Evidence codes: IBA biological aspect of ancestor; IEA electronic annotation; ISS sequence or structural similarity; TAS traceable author statement

Genes annotated directly (3):
- AlaRS: involved in, TAS PMID:26761199; IEA; ISS; IBA
- CG10802 (uncharacterized protein): involved in, IEA
- AlaRS-m: involved in, TAS PMID:26761199; IEA; IBA

GO term: alanyl-tRNA aminoacylation
The process of coupling alanine to alanyl-tRNA, catalyzed by alanyl-tRNA synthetase. The alanyl-tRNA synthetase is a class-II synthetases. The activated amino acid is transferred to the 3'-OH group of an alanine accetping tRNA.
Identifier: GO:0006419
Parent terms: is a tRNA aminoacylation for protein translation
